Organism: Homo sapiens
Source: Enrichr library lncHUB lncRNA Co-Expression
Set type: genes whose expression correlates most with the named gene across public RNA-seq samples
Resource: https://amp.pharm.mssm.edu/lnchub/

Genes (100):
- AGBL5 (AGBL carboxypeptidase 5)
- AHDC1 (AT-hook DNA binding motif containing 1)
- ARHGAP39 (Rho GTPase activating protein 39)
- BCAM (basal cell adhesion molecule (Lutheran blood group))
- C20orf204 (chromosome 20 open reading frame 204)
- CDK16 (cyclin dependent kinase 16)
- CLDN3 (claudin 3)
- CMTM7 (CKLF like MARVEL transmembrane domain containing 7)
- CTU1 (cytosolic thiouridylase subunit 1)
- CTXN1 (cortexin 1)
- DOK5 (docking protein 5)
- DOK7 (docking protein 7)
- DYRK1B (dual specificity tyrosine phosphorylation regulated kinase 1B)
- EMX2 (empty spiracles homeobox 2)
- EPHX4 (epoxide hydrolase 4)
- ERF (ETS2 repressor factor)
- ERI3 (ERI1 exoribonuclease family member 3)
- F8A2 (coagulation factor VIII associated 2)
- FAM171A2 (family with sequence similarity 171 member A2)
- FAM90A1 (family with sequence similarity 90 member A1)
- FCHO1 (FCH and mu domain containing endocytic adaptor 1)
- FGF18 (fibroblast growth factor 18)
- FOLR1 (folate receptor alpha)
- FZD3 (frizzled class receptor 3)
- GARIN5A (golgi associated RAB2 interactor 5A)
- GJA8 (gap junction protein alpha 8)
- GPR39 (G protein-coupled receptor 39)
- HOXD1 (homeobox D1)
- HOXD3 (homeobox D3)
- HOXD4 (homeobox D4)
- HSF1 (heat shock transcription factor 1)
- IER5L (immediate early response 5 like)
- IMPG2 (interphotoreceptor matrix proteoglycan 2)
- IRF2BPL (interferon regulatory factor 2 binding protein like)
- KCNK15 (potassium two pore domain channel subfamily K member 15)
- KLHL14 (kelch like family member 14)
- KLK6 (kallikrein related peptidase 6)
- KLK7 (kallikrein related peptidase 7)
- KLK8 (kallikrein related peptidase 8)
- KRTAP9-1 (keratin associated protein 9-1)
- LEMD1 (LEM domain containing 1)
- LHX1 (LIM homeobox 1)
- LIPT2 (lipoyl(octanoyl) transferase 2)
- LPAR3 (lysophosphatidic acid receptor 3)
- LRRTM1 (leucine rich repeat transmembrane neuronal 1)
- LY6E (lymphocyte antigen 6 family member E)
- LYPD1 (LY6/PLAUR domain containing 1)
- MAF1 (MAF1 negative regulator of RNA polymerase III)
- MAP1S (microtubule associated protein 1S)
- MED25 (mediator complex subunit 25)
- MED26 (mediator complex subunit 26)
- MEIS1 (Meis homeobox 1)
- MEOX1 (mesenchyme homeobox 1)
- MRPL3 (mitochondrial ribosomal protein L3)
- MUC16 (mucin 16, cell surface associated)
- MYL6B (myosin light chain 6B)
- NACC1 (nucleus accumbens associated 1)
- NPFFR1 (neuropeptide FF receptor 1)
- NPR1 (natriuretic peptide receptor 1)
- NR2F6 (nuclear receptor subfamily 2 group F member 6)
- NUAK2 (NUAK family kinase 2)
- NXNL2 (nucleoredoxin like 2)
- OST4 (oligosaccharyltransferase complex subunit 4, non-catalytic)
- OTUB1 (OTU deubiquitinase, ubiquitin aldehyde binding 1)
- PARS2 (prolyl-tRNA synthetase 2, mitochondrial)
- PNOC (prepronociceptin)
- PRMT2IP (PRMT2 interacting protein)
- PRR7 (proline rich 7, synaptic)
- PTGS1 (prostaglandin-endoperoxide synthase 1)
- PUF60 (poly(U) binding splicing factor 60)
- RAI2 (retinoic acid induced 2)
- RBM38 (RNA binding motif protein 38)
- RCN2 (reticulocalbin 2)
- RHEB (Ras homolog, mTORC1 binding)
- RNF5 (ring finger protein 5)
- RPP38 (ribonuclease P/MRP subunit p38)
- RPS10 (ribosomal protein S10)
- SAMD10 (sterile alpha motif domain containing 10)
- SLC9C2 (solute carrier family 9 member C2 (putative))
- SOX12 (SRY-box transcription factor 12)
- SOX17 (SRY-box transcription factor 17)
- SOX18 (SRY-box transcription factor 18)
- SPON1 (spondin 1)
- ST6GALNAC5 (ST6 N-acetylgalactosaminide alpha-2,6-sialyltransferase 5)
- TATDN1 (TatD DNase domain containing 1)
- TGIF2 (TGFB induced factor homeobox 2)
- THAP8 (THAP domain containing 8)
- TMEM179B (transmembrane protein 179B)
- UBE2E2 (ubiquitin conjugating enzyme E2 E2)
- UCP2 (uncoupling protein 2)
- VDAC2 (voltage dependent anion channel 2)
- WT1 (WT1 transcription factor)
- ZBTB46 (zinc finger and BTB domain containing 46)
- ZC3H3 (zinc finger CCCH-type containing 3)
- ZFP92 (ZFP92 zinc finger protein)
- ZMYM3 (zinc finger MYM-type containing 3)
- ZNF467 (zinc finger protein 467)
- ZNF503 (zinc finger protein 503)
- ZNF579 (zinc finger protein 579)
- ZNF628 (zinc finger protein 628)

Set: LINC02594
